# regulation of protein processing (GO:0070613)

Organism: Mus musculus
Source: miEAA, GO Annotations indirect mature

microRNAs (20):
mmu-miR-717 mmu-miR-466i-3p mmu-miR-136-5p mmu-miR-362-3p mmu-miR-3473c mmu-miR-329-3p mmu-miR-149-5p mmu-miR-883a-5p mmu-miR-34b-5p mmu-miR-133a-3p mmu-miR-150-5p mmu-miR-883b-3p mmu-miR-3097-3p mmu-miR-132-3p mmu-miR-362-5p mmu-miR-669g mmu-miR-17-5p mmu-miR-335-3p mmu-miR-883a-3p mmu-miR-455-3p
